Nakaseomyces delphensis: curated Gene Ontology annotations
Source: UniProt-GOA
Evidence codes: ISS sequence or structural similarity

cytoplasm (cellular component, GO:0005737)
- SSB1 (Ribosome-associated molecular chaperone SSB1): located in, ISS

ATP hydrolysis activity (molecular function, GO:0016887)
- SSB1: enables, ISS
